# TG(24:0/20:2n6/22:2(13Z,16Z))

Organism: Homo sapiens
Source: Harmonizome dataset HMDB Metabolites of Enzymes
Set type: metabolite
Association: protein-metabolite associations by manual literature curation
Measurement: association by literature curation

Genes (34):
- LPL (lipoprotein lipase)
- SLC27A1 (solute carrier family 27 member 1)
- LIPC (lipase C, hepatic type)
- PNPLA3 (patatin like domain 3, 1-acylglycerol-3-phosphate O-acyltransferase)
- CPT2 (carnitine palmitoyltransferase 2)
- CD36 (CD36 molecule (CD36 blood group))
- CPT1A (carnitine palmitoyltransferase 1A)
- APOA1 (apolipoprotein A1)
- CEL (carboxyl ester lipase)
- MGLL (monoglyceride lipase)
- PNLIPRP1 (pancreatic lipase related protein 1)
- LIPG (lipase G, endothelial type)
- CETP (cholesteryl ester transfer protein)
- DGAT1 (diacylglycerol O-acyltransferase 1)
- LIPE (lipase E, hormone sensitive type)
- APOB (apolipoprotein B)
- P4HB (prolyl 4-hydroxylase subunit beta)
- CES1 (carboxylesterase 1)
- PNLIP (pancreatic lipase)
- PNLIPRP2 (pancreatic lipase related protein 2 (gene/pseudogene))
- APOA4 (apolipoprotein A4)
- APOE (apolipoprotein E)
- APOA5 (apolipoprotein A5)
- PNPLA4 (patatin like domain 4, phospholipase and triacylglycerol lipase)
- PLB1 (phospholipase B1)
- DGAT2 (diacylglycerol O-acyltransferase 2)
- CPT1B (carnitine palmitoyltransferase 1B)
- LIPF (lipase F, gastric type)
- MOGAT2 (monoacylglycerol O-acyltransferase 2)
- MOGAT3 (monoacylglycerol O-acyltransferase 3)
- LIPA (lipase A, lysosomal acid type)
- MOGAT1 (monoacylglycerol O-acyltransferase 1)
- APOC3 (apolipoprotein C3)
- MTTP (microsomal triglyceride transfer protein)

Link: http://www.hmdb.ca/metabolites/HMDB47427
